chemical compound accumulation: increased (isocitrate(1-))
Saccharomyces cerevisiae S288C, Saccharomyces Genome Database phenotype annotations

Parent terms: is a chemical compound accumulation: increased

Genes whose perturbation gives this phenotype (1):
- CDC48 (AAA family ATPase CDC48): conditional, classical genetics, 1.2-fold increase in isocitrate relative to wt PMID:36761826
